Organism: Homo sapiens
Source: Human Phenotype Ontology gene annotations

Genes with this phenotype in their diseases (290):
- AAGAB: palmoplantar keratoderma, punctate type 1A (OMIM:148600, 1/3)
- AARS1: Charcot-Marie-Tooth disease axonal type 2N (OMIM:613287, 2/17)
- AARS2: leukoencephalopathy, progressive, with ovarian failure (OMIM:615889, 1/6)
- ABCC9: atrial fibrillation, familial, 12 (OMIM:614050, 1/1); dilated cardiomyopathy 1O (OMIM:608569, 3/3)
- ABCD3: (OMIM:621446, 2/12)
- ACTC1: hypertrophic cardiomyopathy 11 (OMIM:612098, 4/9); dilated cardiomyopathy 1R (OMIM:613424, 1/5)
- AFG3L2: optic atrophy 12 (OMIM:618977, 4/11)
- ALPK3: cardiomyopathy, familial hypertrophic 27 (OMIM:618052, 1/19)
- ANO10: autosomal recessive spinocerebellar ataxia 10 (OMIM:613728, 1/8)
- ANO5: Miyoshi muscular dystrophy 3 (OMIM:613319, 6/12); autosomal recessive limb-girdle muscular dystrophy type 2L (OMIM:611307, 5/10)
- ANXA11: inclusion body myopathy and brain white matter abnormalities (OMIM:619733, 10/11); amyotrophic lateral sclerosis type 23 (OMIM:617839, 3/12)
- AP5Z1: hereditary spastic paraplegia 48 (OMIM:613647, 1/2)
- APC (APC regulator of Wnt signaling pathway): desmoid tumor (OMIM:135290, 2/8)
- APOA1: (OMIM:620657, 5/5)
- APOA4: autosomal dominant tubulointerstitial kidney disease 6 (OMIM:621106, 1/1)
- APOE: Alzheimer disease 4 (OMIM:606889, 11/11)
- APP: cerebral amyloid angiopathy, APP-related (OMIM:605714, 1/4)
- APPL1: maturity-onset diabetes of the young type 14 (OMIM:616511, 6/13)
- ARHGEF15: brain small vessel disease 5 with osteoporosis (OMIM:621331, 5/7)
- ATN1: dentatorubral-pallidoluysian atrophy (OMIM:125370, 6/18)
- ATP2A2: Rhabdomyolysis 2 (OMIM:621236, 1/14)
- ATP2B2: hearing loss, autosomal dominant 82 (OMIM:619804, 1/11)
- ATP6AP2: X-linked parkinsonism-spasticity syndrome (OMIM:300911, 3/5)
- ATXN10: spinocerebellar ataxia type 10 (OMIM:603516, 1/2)
- BAG3: dilated cardiomyopathy 1HH (OMIM:613881, 13/23); Charcot-Marie-Tooth disease axonal type 2JJ (OMIM:621095, 2/7); autosomal dominant distal hereditary motor neuronopathy 15 (OMIM:621094, 7/7)
- BAP1 (BRCA1 associated deubiquitinase 1): BAP1-related tumor predisposition syndrome (OMIM:614327, 3/8)
- BBS2: retinitis pigmentosa 74 (OMIM:616562, 1/9)
- BMP6: iron overload, susceptibility to (OMIM:620121, 6/8)
- BMPR2: pulmonary hypertension, primary, 1 (OMIM:178600, 1/1)
- BRCA1: breast-ovarian cancer, familial, susceptibility to, 1 (OMIM:604370)
- CACNA1I: neurodevelopmental disorder with speech impairment and with or without seizures (OMIM:620114, 1/4)
- CADM3: Charcot-Marie-Tooth disease, axonal, type 2FF (OMIM:619519, 1/4)
- CAPN3: muscular dystrophy, limb-girdle, autosomal dominant 4 (OMIM:618129, 8/29)
- CASK: anemia, nonspherocytic hemolytic, due to G6PD deficiency (OMIM:300908, 1/19)
- CAV1: pulmonary hypertension, primary, 3 (OMIM:615343, 1/7)
- CCDC88C: spinocerebellar ataxia type 40 (OMIM:616053, 2/2)
- CCNF: frontotemporal dementia and/or amyotrophic lateral sclerosis 5 (OMIM:619141, 16/19)
- CDH2 (cadherin 2): arrhythmogenic right ventricular dysplasia, familial, 14 (OMIM:618920, 2/7)
- CFH (complement factor H): basal laminar drusen (OMIM:126700, 18/24)
- CHCHD10: frontotemporal dementia and/or amyotrophic lateral sclerosis 2 (OMIM:615911, 5/7); lower motor neuron syndrome with late-adult onset (OMIM:615048, 4/5)
- CHCHD2: Parkinson disease 22, autosomal dominant (OMIM:616710, 5/12)
- CHMP2B: frontotemporal dementia and/or amyotrophic lateral sclerosis 7 (OMIM:600795)
- CHRNA1: myasthenic syndrome, congenital, 1A, slow-channel (OMIM:601462, 1/4)
- CLCN2: leukoencephalopathy with mild cerebellar ataxia and white matter edema (OMIM:615651, 2/6)
- CLEC3B: macular dystrophy, retinal, 4 (OMIM:619977, 1/6)
- CLN3: retinitis pigmentosa 101 (OMIM:621548, 1/10)
- CLN6 (CLN6 transmembrane ER protein): ceroid lipofuscinosis, neuronal, 6B (Kufs type) (OMIM:204300, 3/14)
- CMPK2: Idiopathic Basal Ganglia Calcification 10 (OMIM:621018, 2/3)
- CNBP: myotonic dystrophy type 2 (OMIM:602668, 1/1)
- COL4A1: microangiopathy and leukoencephalopathy, pontine, autosomal dominant (OMIM:618564, 3/5)
- COQ4: Spastic Ataxia 10, Autosomal Recessive (OMIM:620666, 1/7)
- CORIN: atrial hypertrophic cardiomyopathy 30 (OMIM:620734, 2/2)
- COX18 (cytochrome c oxidase assembly factor COX18): Charcot-Marie-tooth disease axonal type 2MM (OMIM:621488, 2/8)
- CRYAB: dilated cardiomyopathy 1II (OMIM:615184, 2/2)
- CSF1R: leukoencephalopathy, diffuse hereditary, with spheroids 1 (OMIM:221820, 1/3)
- CST3: autosomal dominant adult-onset leukodystrophy without amyloid angiopathy (OMIM:621214, 2/14)
- CTNNA1 (catenin alpha 1): patterned macular dystrophy 2 (OMIM:608970, 7/9)
- CTSA: brain small vessel disease 6 with leukoencephalopathy (OMIM:621394, 2/2)
- CYLD (CYLD lysine 63 deubiquitinase): frontotemporal dementia and/or amyotrophic lateral sclerosis 8 (OMIM:619132, 9/12)
- CYP7B1: hereditary spastic paraplegia 5A (OMIM:270800, 1/16)
- DAB1: spinocerebellar ataxia type 37 (OMIM:615945, 4/30)
- DES (desmin): neurogenic scapuloperoneal syndrome Kaeser type (OMIM:181400, 5/13)
- DGUOK: autosomal recessive progressive external ophthalmoplegia with mitochondrial DNA deletions 4 (OMIM:617070, 4/6)
- DNAJB4: congenital myopathy 21 with early respiratory failure (OMIM:620326, 1/4)
- DNM1L (dynamin 1L): optic atrophy 5 (OMIM:610708, 1/4)
- DNMT1: autosomal dominant cerebellar ataxia, deafness and narcolepsy (OMIM:604121, 2/4)
- DRD5 (dopamine receptor D5): Benign Essential Blepharospasm (OMIM:606798)
- DSC2: arrhythmogenic right ventricular dysplasia 11 (OMIM:610476, 4/7)
- DSG2: arrhythmogenic right ventricular dysplasia 10 (OMIM:610193, 3/8)
- DYRK1B: abdominal obesity-metabolic syndrome 3 (OMIM:615812, 22/27)
- EIF2AK4: pulmonary venoocclusive disease 2 (OMIM:234810, 3/24)
- EIF4G1: Parkinson disease 18, autosomal dominant, susceptibility to (OMIM:614251)
- ELOVL4: spinocerebellar ataxia type 34 (OMIM:133190, 5/13)
- ELOVL5: spinocerebellar ataxia type 38 (OMIM:615957, 4/9)
- EMD: dilated cardiomyopathy 3C (OMIM:301163, 3/7)
- EPCAM: Lynch syndrome 8 (OMIM:613244, 2/4)
- EPG5 (ectopic P-granules 5 autophagy tethering factor): neurodevelopmental disorder with parkinsonism or other movement abnormalities (OMIM:621506, 3/7)
- ERBB4: amyotrophic lateral sclerosis type 19 (OMIM:615515, 2/6)
- ESPN: autosomal dominant nonsyndromic deafness 91 (OMIM:621556, 1/4)
- F8: X-Linked Thrombophilia due to Factor VIII Defect (OMIM:301071, 2/7)
- FARS2: hereditary spastic paraplegia 77 (OMIM:617046, 1/4)
- FAT2: spinocerebellar ataxia 45 (OMIM:617769, 1/1)
- FBLN5: macular degeneration, age-related, 3 (OMIM:608895, 4/18)
- FBN1: ectopia lentis 1, isolated, autosomal dominant (OMIM:129600, 5/7)
- FDPS: porokeratosis 9, multiple types (OMIM:616631, 2/4)
- FHL1: X-Linked Scapuloperoneal Muscular Dystrophy (OMIM:300695, 2/14)
- FKTN: dilated cardiomyopathy 1X (OMIM:611615, 1/6)
- FLNC: hypertrophic cardiomyopathy 26 (OMIM:617047, 11/28)
- FTL: neuroferritinopathy (OMIM:606159)
- G6PD: anemia, nonspherocytic hemolytic, due to G6PD deficiency (OMIM:300908, 1/19)
- GANAB: polycystic kidney disease 3 with or without polycystic liver disease (OMIM:600666, 14/20)
- GATAD1: dilated cardiomyopathy 2B (OMIM:614672, 2/2)
- GBE1: adult polyglucosan body disease (OMIM:263570, 7/7)
- GBF1: Charcot-Marie-Tooth Disease, axonal, type 2GG (OMIM:606483, 4/7)
- GJA5 (gap junction protein alpha 5): atrial fibrillation, familial, 11 (OMIM:614049, 3/3)
- GNB4: Charcot-Marie-Tooth disease dominant intermediate F (OMIM:615185, 1/7)
- GYG1: polyglucosan body myopathy type 2 (OMIM:616199, 1/7)
- H6PD: cortisone reductase deficiency 1 (OMIM:604931, 1/4)
- HAVCR2: subcutaneous panniculitis-like T-cell lymphoma (OMIM:618398, 2/16)
- HGSNAT: retinitis pigmentosa 73 (OMIM:616544, 3/6)
- HKDC1: retinitis pigmentosa 92 (OMIM:619614, 1/2)
- HLA-DQB1: inherited Creutzfeldt-Jakob disease (OMIM:123400)
- HMGCR: muscular dystrophy, limb-girdle, autosomal recessive 28 (OMIM:620375, 6/6)
- HNRNPA1: inclusion body myopathy with early-onset Paget disease with or without frontotemporal dementia 3 (OMIM:615424, 3/5)
- HSPB1: Charcot-Marie-Tooth disease axonal type 2F (OMIM:606595, 4/7)
- HSPB8: myopathy, myofibrillar, 13, with rimmed vacuoles (OMIM:621078, 10/15)
- HTRA1: cerebral arteriopathy, autosomal recessive, with subcortical infarcts and leukoencephalopathy 2 (OMIM:600142, 1/1); cerebral arteriopathy, autosomal dominant, with subcortical infarcts and leukoencephalopathy, type 2 (OMIM:616779, 3/8)
- IFT140: polycystic kidney disease 9 (OMIM:621164, 31/56)
- IKZF1: pancytopenia due to IKZF1 mutations (OMIM:616873, 2/19)
- IMPG2: vitelliform macular dystrophy 5 (OMIM:616152, 5/8)
- ITM2B: retinal dystrophy with inner retinal dysfunction and ganglion cell anomalies (OMIM:616079, 3/9)
- ITPR1: spinocerebellar ataxia type 29 (OMIM:117360, 1/3); spinocerebellar ataxia type 15/16 (OMIM:606658, 8/14)
- ITPR3: Charcot-Marie-Tooth disease, demyelinating, type 1J (OMIM:620111, 1/1)
- JAK2: polycythemia vera (OMIM:263300, 17/31)
- JPH3: Huntington disease-like 2 (OMIM:606438, 4/4)
- KCNA5: atrial fibrillation, familial, 7 (OMIM:612240, 2/3)
- KCNC3 (potassium voltage-gated channel subfamily C member 3): spinocerebellar ataxia type 13 (OMIM:605259)
- KCND3: spinocerebellar ataxia type 19/22 (OMIM:607346, 6/21); Brugada syndrome 9 (OMIM:616399, 1/2)
- KCNE2: familial atrial fibrillation 4 (OMIM:611493, 3/4)
- KCNJ18: thyrotoxic periodic paralysis, susceptibility to, 2 (OMIM:613239, 1/8)
- KCNJ2: atrial fibrillation, familial, 9 (OMIM:613980, 5/5)
- KCNK3: pulmonary hypertension, primary, 4 (OMIM:615344, 1/7)
- KCNQ1: atrial fibrillation, familial, 3 (OMIM:607554, 1/6)
- KIF1B: Charcot-Marie-Tooth disease type 2A1 (OMIM:118210, 2/2)
- KIF5A: amyotrophic lateral sclerosis, susceptibility to, 25 (OMIM:617921, 11/12)
- KLHL7: retinitis pigmentosa 42 (OMIM:612943, 1/5)
- KNG1: angioedema, hereditary, 6 (OMIM:619363, 2/6)
- LAMA4 (laminin subunit alpha 4): dilated cardiomyopathy 1JJ (OMIM:615235, 1/3)
- LAMB1: adult-onset leukoencephalopathy without lacunae (OMIM:621424, 4/11)
- LGI1: epilepsy, familial temporal lobe, 1 (OMIM:600512, 1/12)
- LIM2: cataract 19 multiple types (OMIM:615277, 2/3)
- LITAF: Charcot-Marie-Tooth disease type 1C (OMIM:601098, 1/2)
- LMNA (lamin A/C): Emery-Dreifuss muscular dystrophy 2, autosomal dominant (OMIM:181350, 2/40); dilated cardiomyopathy 1A (OMIM:115200, 10/40)
- LMX1B: Salcedo Syndrome (OMIM:256020, 1/11)
- LOX: aortic aneurysm, familial thoracic 10 (OMIM:617168, 4/10)
- LRIF1: facioscapulohumeral muscular dystrophy 3, digenic (OMIM:619477, 1/1)
- LRP12: oculopharyngodistal myopathy 1 (OMIM:164310, 1/3); amyotrophic lateral sclerosis type 28 (OMIM:620452, 8/10)
- LYZ: hereditary systemic amyloidosis 5 (OMIM:620658, 2/2)
- MAFA: Islet Cell Adenomatosis (OMIM:147630, 11/24)
- MAK: retinitis pigmentosa 62 (OMIM:614181, 2/8)
- MAP1B: hearing loss, autosomal dominant 83 (OMIM:619808, 1/7)
- MAPT: semantic dementia (OMIM:600274, 9/10)
- MARCHF6 (membrane associated ring-CH-type finger 6): familial adult myoclonic epilepsy 3 (OMIM:613608, 1/10)
- MARS1: Charcot-Marie-Tooth disease axonal type 2U (OMIM:616280, 1/2)
- MARS2: spastic ataxia 3 (OMIM:611390, 14/54)
- MATR3: amyotrophic lateral sclerosis type 21 (OMIM:606070, 10/12)
- MBD4: tumor predisposition syndrome 2 (OMIM:619975, 4/9)
- MFSD8: macular dystrophy with central cone involvement (OMIM:616170, 3/6)
- MICAL1: epilepsy, familial temporal lobe, 1 (OMIM:600512, 1/12)
- MIEF1: optic atrophy 14 (OMIM:620550, 2/2)
- MLH1: Muir-Torre syndrome (OMIM:158320, 3/3)
- MMACHC: methylmalonic aciduria and homocystinuria type cblC (OMIM:277400, 1/3)
- MME (membrane metalloendopeptidase): spinocerebellar ataxia 43 (OMIM:617018, 4/7); Charcot-Marie-Tooth disease axonal type 2T (OMIM:617017, 8/10)
- MOCOS: xanthinuria type II (OMIM:603592, 1/5)
- MPZ (myelin protein zero): Charcot-Marie-Tooth disease type 2J (OMIM:607736)
- MSH2: Muir-Torre syndrome (OMIM:158320, 3/3)
- MSH3 (mutS homolog 3): familial adenomatous polyposis 4 (OMIM:617100, 1/4)
- MYH6: dilated cardiomyopathy 1EE (OMIM:613252, 3/3)
- MYORG: basal ganglia calcification, idiopathic, 7, autosomal recessive (OMIM:618317, 1/1)
- MYPN: dilated cardiomyopathy 1KK (OMIM:615248, 3/8); MYPN-related myopathy (OMIM:617336, 1/4)
- NAF1: pulmonary fibrosis and/or bone marrow failure syndrome, telomere-related, 7 (OMIM:620365, 1/5)
- NAGLU: Charcot-Marie-Tooth disease axonal type 2V (OMIM:616491, 6/18)
- NEFL: Charcot-Marie-Tooth disease dominant intermediate G (OMIM:617882, 1/4)
- NEK1: amyotrophic lateral sclerosis, susceptibility to, 24 (OMIM:617892, 2/3)
- NEK8: polycystic kidney disease 8 (OMIM:620903, 3/19)
- NEXN: dilated cardiomyopathy 1CC (OMIM:613122, 7/9)
- NF1: spinal neurofibromatosis (OMIM:162210, 1/3)
- NIT1: brain small vessel disease 4 (OMIM:621313, 3/9)
- NOL3: myoclonus, familial, 1 (OMIM:614937, 5/11)
- NOTCH2NLC: oculopharyngodistal myopathy 3 (OMIM:619473, 3/7)
- NOTCH3: cerebral arteriopathy, autosomal dominant, with subcortical infarcts and leukoencephalopathy, type 1 (OMIM:125310, 5/8)
- NPPA: atrial fibrillation, familial, 6 (OMIM:612201, 5/11)
- NPTX1: spinocerebellar ataxia 50 (OMIM:620158, 15/17)
- NRAP: dilated cardiomopathy 2N (OMIM:621595, 2/6)
- NRL: retinitis pigmentosa 27 (OMIM:613750, 2/3)
- NT5C3A (5'-nucleotidase, cytosolic IIIA): hemolytic anemia due to pyrimidine 5' nucleotidase deficiency (OMIM:266120, 1/4)
- OPTN: amyotrophic lateral sclerosis type 12 (OMIM:613435, 5/8)
- OXGR1: nephrolithiasis, calcium oxalate, 2, with or without nephrocalcinosis (OMIM:620374, 1/6)
- PDE8B: autosomal dominant striatal neurodegeneration type 1 (OMIM:609161, 8/8)
- PDGFB: basal ganglia calcification, idiopathic, 5 (OMIM:615483, 3/16)
- PDGFRB: basal ganglia calcification, idiopathic, 4 (OMIM:615007, 1/6)
- PDK3: Charcot-Marie-Tooth disease X-linked dominant 6 (OMIM:300905, 2/4)
- PDYN: spinocerebellar ataxia type 23 (OMIM:610245, 4/9)
- PFN1: Paget disease of bone 7 (OMIM:621600, 3/13)
- PHKA1 (phosphorylase kinase regulatory subunit alpha 1): glycogen storage disease IXd (OMIM:300559, 3/3)
- PIGT: Paroxysmal Nocturnal Hemoglobinuria 2 (OMIM:615399, 1/1)
- PKD2: polycystic kidney disease 2 (OMIM:613095, 1/3)
- PKHD1: polycystic kidney disease 4 (OMIM:263200, 2/16)
- PLD4: Systemic Lupus Erythematosus 18 (OMIM:621369, 1/5)
- PLEKHG5: Charcot-Marie-Tooth disease recessive intermediate C (OMIM:615376, 4/5)
- PLN: hypertrophic cardiomyopathy 18 (OMIM:613874, 1/1)
- POLG: progressive external ophthalmoplegia with mitochondrial DNA deletions, autosomal recessive 1 (OMIM:258450, 2/2); progressive external ophthalmoplegia with mitochondrial DNA deletions, autosomal dominant 1 (OMIM:157640, 1/2)
- POLRMT: combined oxidative phosphorylation deficiency 55 (OMIM:619743, 2/8)
- POPDC1: autosomal recessive limb-girdle muscular dystrophy type 2X (OMIM:616812, 1/3)
- POT1: pulmonary fibrosis and/or bone marrow failure syndrome, telomere-related, 8 (OMIM:620367, 2/4)
- PRDX1: methylmalonic aciduria and homocystinuria type cblC (OMIM:277400, 1/3)
- PRKN: autosomal recessive juvenile Parkinson disease 2 (OMIM:600116, 2/13)
- PRNP: inherited Creutzfeldt-Jakob disease (OMIM:123400); Spongiform Encephalopathy with Neuropsychiatric Features (OMIM:606688, 8/9)
- PSAP: Parkinson disease 24, autosomal dominant, susceptibility to (OMIM:619491, 5/6)
- PSEN1: semantic dementia (OMIM:600274, 9/10); dilated cardiomyopathy 1U (OMIM:613694, 2/3)
- PSEN2: dilated cardiomyopathy 1V (OMIM:613697, 19/23); Alzheimer disease 4 (OMIM:606889, 11/11)
- PYGM (glycogen phosphorylase, muscle associated): glycogen storage disease V (OMIM:232600, 1/6)
- RAB32: Parkinson disease 26, autosomal dominant, susceptibility to (OMIM:620923, 19/37)
- RAB39B: early-onset parkinsonism-intellectual disability syndrome (OMIM:311510, 5/7)
- RAB3A: Spinocerebellar ataxia 52 (OMIM:621535, 6/15)
- RAF1 (Raf-1 proto-oncogene, serine/threonine kinase): dilated cardiomyopathy 1NN (OMIM:615916, 1/10)
- RAX2 (retina and anterior neural fold homeobox 2): retinitis pigmentosa 95 (OMIM:620102, 3/6)
- RBM12: schizophrenia 19 (OMIM:617629, 1/15)
- RDH8: Stargardt disease 5 (OMIM:621259, 1/1)
- REEP1: hereditary spastic paraplegia 31 (OMIM:610250, 1/6)
- RELN: epilepsy, familial temporal lobe, 1 (OMIM:600512, 1/12)
- RIPOR2: autosomal dominant nonsyndromic hearing loss 21 (OMIM:607017, 10/41)
- RNASEH1: progressive external ophthalmoplegia with mitochondrial DNA deletions, autosomal recessive 2 (OMIM:616479, 2/4)
- RNF170: autosomal dominant sensory ataxia 1 (OMIM:608984, 2/2)
- RP1L1: occult macular dystrophy (OMIM:613587, 3/16)
- RPA1: pulmonary fibrosis and/or bone marrow failure, telomere-related, 6 (OMIM:619767, 1/4)
- RPGR: retinitis pigmentosa 3 (OMIM:300029, 1/5)
- RRM1 (ribonucleotide reductase catalytic subunit M1): progressive external ophthalmoplegia with mitochondrial dna deletions, autosomal recessive 6 (OMIM:620647, 2/5)
- RRM2B: progressive external ophthalmoplegia with mitochondrial DNA deletions, autosomal dominant 5 (OMIM:613077, 4/7)
- RRP12: Idiopathic Basal Ganglia Calcification 11 (OMIM:621452, 1/5)
- SAMD7 (sterile alpha motif domain containing 7): macular dystrophy with or without cone dysfunction (OMIM:620762, 3/8)
- SAMD9L: spinocerebellar ataxia 49 (OMIM:619806, 6/9)
- SCN1B: atrial fibrillation, familial, 13 (OMIM:615377, 2/2)
- SCN2B: atrial fibrillation, familial, 14 (OMIM:615378, 2/2)
- SCN3B: Brugada syndrome 7 (OMIM:613120, 1/3)
- SCN5A: familial atrial fibrillation 10 (OMIM:614022, 2/2)
- SCO2: cardioencephalomyopathy, fatal infantile, due to cytochrome c oxidase deficiency 1 (OMIM:604377, 1/1)
- SDHA: neurodegeneration with ataxia and late-onset optic atrophy (OMIM:619259, 2/2)
- SDHD: pheochromocytoma/paraganglioma syndrome 1 (OMIM:168000, 14/49)
- SEC23B: congenital dyserythropoietic anemia type 2 (OMIM:224100, 1/33)
- SFTPA1: interstitial lung disease 1 (OMIM:619611, 2/4)
- SLC37A4 (solute carrier family 37 member 4): congenital disorder of glycosylation, type IIw (OMIM:619525, 1/7)
- SLC9A6: X-linked female-restricted neurodegenerative disorder with Parkinsonism and cognitive impairment (OMIM:301142, 3/4)
- SMAD2: Loeys-Dietz syndrome 6 (OMIM:619656, 1/6)
- SMAD4: juvenile polyposis/hereditary hemorrhagic telangiectasia syndrome (OMIM:175050, 1/13)
- SMPD1: Niemann-Pick disease type B (OMIM:607616, 5/15)
- SMPX: myopathy, distal, 7, adult-onset, X-linked (OMIM:301075, 7/10)
- SNCA: autosomal dominant Parkinson disease 4 (OMIM:605543)
- SNORD118 (small nucleolar RNA, C/D box 118): leukoencephalopathy with calcifications and cysts (OMIM:614561, 2/37)
- SOCS1: autoinflammatory syndrome with immunodeficiency (OMIM:619375, 1/10)
- SOX17: primary pulmonary hypertension 7 (OMIM:621248, 4/31)
- SPG11: hereditary spastic paraplegia 11 (OMIM:604360, 2/22)
- SPTLC2: neuropathy, hereditary sensory and autonomic, type 1C (OMIM:613640, 1/4)
- STT3A: congenital disorder of glycosylation, type Iw, autosomal dominant (OMIM:619714, 1/16)
- TAPBP: MHC CLASS I DEFICIENCY 3 (OMIM:620814, 1/1)
- TBK1: encephalopathy, acute, infection-induced (herpes-specific), susceptibility to, 8 (OMIM:617900, 1/1)
- TBP: spinocerebellar ataxia type 17 (OMIM:607136, 2/9)
- TBX18 (T-box transcription factor 18): congenital anomalies of kidney and urinary tract 2 (OMIM:143400, 2/12)
- TENM4: tremor, hereditary essential, 5 (OMIM:616736, 2/21)
- TERT: dyskeratosis congenita, autosomal dominant 2 (OMIM:613989, 3/6)
- TGFBI: epithelial basement membrane dystrophy (OMIM:121820, 1/7)
- TGM6: spinocerebellar ataxia type 35 (OMIM:613908, 11/11)
- THAP11: Spinocerebellar Ataxia 51 (OMIM:620947, 3/5)
- THSD1: aneurysm, intracranial berry, 12 (OMIM:618734, 14/17)
- THSD4: aortic aneurysm, familial thoracic 12 (OMIM:619825, 5/12)
- TIA1: amyotrophic lateral sclerosis 26 with or without frontotemporal dementia (OMIM:619133, 3/9)
- TK2: autosomal recessive progressive external ophthalmoplegia with mitochondrial DNA deletions 3 (OMIM:617069, 2/2)
- TMEM216: retinitis pigmentosa 98 (OMIM:620996, 1/55)
- TMEM240: spinocerebellar ataxia type 21 (OMIM:607454, 3/5)
- TNNC1: hypertrophic cardiomyopathy 13 (OMIM:613243, 2/5); dilated cardiomyopathy 1Z (OMIM:611879, 2/8)
- TNNI3 (troponin I3, cardiac type): dilated cardiomyopathy 1FF (OMIM:613286, 1/5)
- TNNT2: hypertrophic cardiomyopathy 2 (OMIM:115195, 2/4); dilated cardiomyopathy 1D (OMIM:601494, 4/12)
- TOR1A: early-onset generalized limb-onset dystonia (OMIM:128100, 1/1)
- TPM1: dilated cardiomyopathy 1Y (OMIM:611878, 5/15)
- TRIM63: hypertrophic cardiomyopathy 31 (OMIM:621270, 1/1)
- TRPM3: cataract 50 with or without glaucoma (OMIM:620253, 1/29)
- TRPM7 (transient receptor potential cation channel subfamily M member 7): amyotrophic lateral sclerosis-parkinsonism-dementia complex (OMIM:105500, 1/3)
- TSPOAP1: dystonia 22, adult-onset (OMIM:620456, 1/3)
- TTC19: mitochondrial complex III deficiency nuclear type 2 (OMIM:615157, 1/4)
- TTLL5: cone-rod dystrophy 19 (OMIM:615860, 1/5)
- TTN: dilated cardiomyopathy 1G (OMIM:604145)
- TUBA4A: amyotrophic lateral sclerosis type 22 (OMIM:616208, 3/8); spastic ataxia 11, autosomal dominant (OMIM:621226, 3/12)
- UBA1 (ubiquitin like modifier activating enzyme 1): VEXAS syndrome (OMIM:301054)
- UBAP1L: Zeitz-Han retinal dystrophy (OMIM:621558, 4/15)
- UBQLN2 (ubiquilin 2): amyotrophic lateral sclerosis type 15 (OMIM:300857, 16/35)
- UMOD: familial juvenile hyperuricemic nephropathy type 1 (OMIM:162000, 30/66)
- UNC119: cone-rod dystrophy 24 (OMIM:620342, 2/2)
- UQCRC1: parkinsonism with polyneuropathy (OMIM:619279, 4/8)
- USP48: hearing loss, autosomal dominant 85 (OMIM:620227, 4/8)
- VAPB: autosomal dominant adult-onset proximal spinal muscular atrophy (OMIM:182980, 7/8); amyotrophic lateral sclerosis type 8 (OMIM:608627, 8/16)
- VCL: hypertrophic cardiomyopathy 15 (OMIM:613255, 1/1); dilated cardiomyopathy 1W (OMIM:611407, 1/3)
- VCP: Charcot-Marie-Tooth disease type 2Y (OMIM:616687, 3/5); inclusion body myopathy with Paget disease of bone and frontotemporal dementia type 1 (OMIM:167320, 4/5); frontotemporal dementia and/or amyotrophic lateral sclerosis 6 (OMIM:613954)
- VEZF1: cardiomyopathy, dilated, 100 (OMIM:620247, 5/8)
- VPS13A: VPS13A-related neurodegenerative disease (OMIM:200150, 1/2)
- VPS13C: autosomal recessive early-onset Parkinson disease 23 (OMIM:616840, 1/3)
- VPS16: dystonia 30 (OMIM:619291, 1/18)
- VRK1: neuronopathy, distal hereditary motor, autosomal recessive 10 (OMIM:620542, 2/2)
- WASHC5: hereditary spastic paraplegia 8 (OMIM:603563, 3/10)
- WFDC2: bronchiectasis and nasal polyposis (OMIM:620984, 1/9)
- ZNF408: retinitis pigmentosa 72 (OMIM:616469, 1/3); exudative vitreoretinopathy 6 (OMIM:616468, 1/6)

Phenotype: Middle age onset
A type of adult onset with onset of symptoms at the age of 40 to 60 years.
Identifier: HP:0003596
Parent terms: is a Adult onset
